Set: PMC9986071-CAS-114-948-s010.xlsx-Table S12-Table S12 Commonly Up- And Down-Regulated Genes By Kncodown Of ODAM In HepG2 And SNU-C4 Cells
Species: Homo sapiens
Database: Enrichr library Rummagene signatures
Study: PMC9986071
Set type: gene sets mined from supplementary tables of open-access papers
Resource: https://rummagene.com/

Labelled up (132):
ATP6V0D1, OIP5, GTSE1, H4C8, ORC6, H4C3, ARHGDIB, LONP1, CASP9, ACOX1, JUND, GPAA1, RAB5B, DHRS4, HMGB2, SYNGR2, SLC11A2, BRCA2, DICER1, SLC40A1, HASPIN, CENPU, CMIP, NECTIN2, DDIAS,
TCAIM, H4C2, RUMY4, H4C5, MYBL2, H2AC8, ODAM, RUMY3, CAP2, MTHFD1L, COQ10B, H4C12, ELK3, QPCTL, SMC4, RUMY1, FADS1, H4C14, YPEL3, RAB11FIP1, H4C16, DHRS4L1, H3C15, JADE3, XRCC2,
CEP55, SGSM2, WARS1, H2AC21, XTBD1, FANCA, DKK1, PTBP1, CDC45, CD2AP, H4C1, DAD1, H4C9, RIOK3, SPOPL, H4C11, NSD3, PPP2R1B, H4C15, MGAT2, FBXW5, MAD1L1, CDC42EP1, FZD3, COMMD1,
DHRS4L2, SLC25A30, ARL6IP5, KNSTRN, CDC7, MPC1, TAF15, RUMY2, KRT15, GABARAPL1, SLC25A32, KITLG, XPOT, NEMP1, ARNT, POLR3C, HMGN2, BNIP2, H2AC4, YARS1, SLC25A15, H1-4, COCH, MUC13, H4C13,
MAT2A, CDK19, H3C14, SMC1A, PYCR2, BLOC1S2, BMF, ABHD4, PINK1, IQGAP3, HELLS, SESN1, KIF3B, EXOSC3, PCMTD2, ATP6V1D, CD151, EXO1, H4C6, STC2, H3C13, FIBP, BMAL2, SMIM15, VAMP8,
MREG, GABARAPL3, H4C4, DPY19L3, BAG4, CREB3L4, PHLDA1
